# recovery from pheromone-induced cell cycle arrest: absent (calcium(2+) | WHWLQLKPGQPMY)

Organism: Saccharomyces cerevisiae S288C
Source: Saccharomyces Genome Database phenotype annotations

Genes whose perturbation gives this phenotype (2):
- CCH1 (calcium channel protein CCH1): null, classical genetics PMID:9428646
- MID1 (Mid1p): null, classical genetics PMID:9428646

Parent terms: is a recovery from pheromone-induced cell cycle arrest: absent
